Transcription factor: TBX5 (T-box transcription factor 5)
Species: Homo sapiens
Database: ChEA3 tissue library, hematopoietic
Content: genes co-expressed with the factor in samples of this tissue

Co-expressed genes (300):
AC117947.1, RP11-434J24.3, RP11-629O4.1, KRT18P17, ZNF736P3Y, MAGEB5, RP11-450H5.3, RP11-298E10.1, RP11-571E6.4, RP11-485O14.1, GPR139, GAS2L1P2, OR13H1, ZSWIM5, ZNF603P, SLC35G5, OR1D3P, RP3-416J7.1, RPL21P38, ZNF123P, PTCHD1, GSTO2, CALML3, ASB3, RP11-26C10.1,
TSPY20P, RAB9BP1, TSPY6P, TUBB8P4, TRBV5-2, H2AC2P, KRT8P34, OR52Z1, EXOC6, MTATP6P22, AC098614.3, SLC5A11, H2BC16P, CLEC4C, RP11-416K24.1, OR52E4, BMP10, NACAP6, RP11-316E14.2, CRIPTOP4, ANKRD20A8P, PNLIPRP3, PON3, BP-2189O9.2, GRAMD4P2,
BMP3, RP6-218J18.2, ANKRD20A3P, NOPCHAP1, KCNU1, FRK, PRSS1, PRPH2, PRAMEF5, FAM25C, CCNB3P1, RFC3P1, AC007562.1, FLRT2, SMR3B, PDE11A, RP11-402K9.1, UGT2B26P, NPY4R, CTBP2P1, TTC7B, RP11-758I14.2, FAM25BP, ZNF670-ZNF695, ANKFN1,
ATF7IP, LINC00933, NF1, C1orf146, ZNF285CP, CTC-539A10.7, AC009945.4, MYH13, FAF2, CHN2, KLHL7, PSG4, RP11-640M9.4, RP11-809H16.3, CTD-2007F2.1, ZNF277, OR7G2, NPY4R2, RP11-692E14.1, OR1J1, ANKRD18DP, AOPEP, PPIAP16, IGF2BP1, ANKRD20A17P,
TTI2, SHANK1, RP3-510O8.3, SLC44A5, MGARP, TRIM64FP, CCDC90B, RP11-359P18.1, EPS8, ZNF429, CTPS2, KIF14, RNF138P2, CCDC30, FBXO25, PLEKHH2, RP11-536C10.1, RP11-567M21.3, CTD-2515C13.1, RP11-536C10.3, OR5AZ1P, SKINT1L, TRIM4, GRAMD4P8, ADAD2,
KRT18P36, AC130709.1, ZNF471, CACNA1B, ZNF280B, EIF3KP3, CDY5P, CDY9P, SP100, STAP2, POTEI, SLC3A1, OR1M1, RP11-172C16.4, TPST1, FNIP2, RP3-469D22.1, ADH1B, RP5-964H19.2, EXTL2, ZNHIT3, HRG, PTPN3, PCNX2, NANOGP6,
ERICH5, LRRC57, SLC35F4, BICRA, CABP1, PGAM4P2, SBK1, RIDA, SPEG, RP11-93O17.1, ABCA9, SLC36A2, UGGT2, OR6C71P, CASP16P, MED15P7, FAXC, NPB, CLEC18A, EYA4, IGLVI-68, GTPBP10, FAM3B, GDF6, TNFRSF19,
CALHM5, CYP3A5, LTBP3, SLC12A2, OR4A6P, DAW1, RP11-313I2.5, NME7, NPAS3, B3GAT1, CH17-248H7.2, RPAP2, TEX38, STARD10, RP11-570L14.1, TSPAN19, RP11-606M12.1, TRBV25OR9-2, GAMTP2, OFD1P12Y, CYP21A1P, ETF1P2, GALNTL5, NALCN, RP11-504P24.5,
CAPS2, RP11-707E21.1, DOC2A, C5orf15, GRAMD4P4, MPPE1P1, BMP5, RPL23P10, OR11H5P, OR51C1, ZNF571, ARHGAP28, RPL21P116, RAET1E, DEPDC1B, CACTIN, DGKB, CCDC172, GDA, RP11-679I18.4, RMDN1, AC010886.2, TLR7, CDH7, ZNF479,
PAK4, MIPOL1, TIPIN, CEACAMP10, NBPF3, CTD-2144E22.11, ANKRD20A4P, RP11-385J1.3, EFCAB3, APCDD1, TRAPPC12, RP11-755J8.1, POTEC, BTNL9, GRAMD4P7, KRTAP26-1, PIGP, LILRA5, AMN1, KIAA1328, RP11-678L1.1, RP11-793K1.1, ELP2, PIMREG, TRPV5,
ELOC, RP5-1000K24.2, TMEM128, MALL, OCSTAMP, CYCSP17, DDHD1, SMAGP, SH3TC2, ADAMTSL3, PYROXD1, TRIM60P11Y, OR11H6, SPATA31D2P, GXYLT1P4, TENM4, ODF1, SLC19A3, GRAMD4P3, GFAP, MTCL2, ZNF474, MARCHF1, SLC14A2, CSDC2,
XRCC2, USP9YP20, CFAP263, CD99L2, ZNF321P, FAM228B, ADAM15, KCNV1, MOCS3, C8orf34, HHAT, VPS41, COL9A1, MRPS5, NRDE2, RTKN2, RP11-159F24.2, FOXK1, RP11-810K23.7, RP11-730A19.5, MTND2P12, OR13C7, SLIRP-OT1, BNIPL, RDH16
